# sialuria

Organism: Homo sapiens
Source: Harmonizome dataset DISEASES Text-mining Gene-Disease Association Evidence Scores
Set type: disease
Association: gene-disease associations from automated text-mining of biomedical literature
Measurement: association by text-mining

A lysosomal storage disease characterized by increased sialic acid in the urine. (Human Disease Ontology, DOID_3659)

Genes (23):
GNE, SLC17A5, ADGRL3, SLC35A1, MID1, PEX2, MYO5A, ASL, ASAH1, APOC3, ATP1A2, ASPA, RPS19, CHIT1, BBS2, HPX, GHR, GAA, DAG1, LPL, VDR, GLB1, MGAM
